Relations of Homo sapiens SMG1 in MSigDB transcription factor motif sets, through Pathway Commons

SMG1 has its expression controlled by E2F1; ETS2; FOXF2; FOXO4; GTF3A; MYC; PAX4; RFX1; SMAD1; SP1; TCF3; TFAP2A; TFAP2C; TFDP1; ZEB1; ZHX2.